Organism: Danio rerio
Source: Alliance of Genome Resources disease annotations
Evidence codes: IEA electronic annotation; TAS traceable author statement

Associated genes (20):
- hspa5 (heat shock protein family A (Hsp70) member 5): marker via orthology, IEA based on Hspa5 (Rno)
- sigmar1 (sigma receptor chaperone 1): implicated via orthology, IEA based on Sigmar1 (Rno)
- caspa (caspase a): marker via orthology, IEA based on Casp12 (Rno)
- caspb (caspase b): marker via orthology, IEA based on Casp12 (Rno)
- tph2 (tryptophan hydroxylase 2 (tryptophan 5-monooxygenase)): marker via orthology, IEA based on Tph2 (Rno)
- wfs1a (Wolfram syndrome 1a (wolframin)): marker via orthology, IEA based on Wfs1 (Rno)
- baxa (BCL2 associated X, apoptosis regulator a): marker via orthology, IEA based on Bax (Rno)
- ank3b (ankyrin 3b): implicated via orthology, IEA based on ANK3 (Hsa)
- ntrk2a (neurotrophic tyrosine kinase, receptor, type 2a): marker via orthology, IEA based on Ntrk2 (Rno)
- ank3a (ankyrin 3a): implicated via orthology, IEA based on ANK3 (Hsa)
- mdm2 (MDM2 proto-oncogene): implicated via orthology, IEA based on Mdm2 (Rno)
- bdnf (brain derived neurotrophic factor): marker via orthology, IEA based on Bdnf (Rno) | implicated via orthology, IEA based on BDNF (Hsa)
- caspbl (caspase b, like): marker via orthology, IEA based on Casp12 (Rno)
- oprm1 (opioid receptor, mu 1): implicated via orthology, IEA based on OPRM1 (Hsa)
- nr3c1 (nuclear receptor subfamily 3, group C, member 1 (glucocorticoid receptor)): marker via orthology, IEA based on Nr3c1 (Rno)
- pdia3 (protein disulfide isomerase family A, member 3): marker via orthology, IEA based on Pdia3 (Rno)
- adcyap1r1a (ADCYAP receptor type Ia): implicated, TAS (wz18) PMID:32533011
- bcl2a (BCL2 apoptosis regulator a): marker via orthology, IEA based on Bcl2 (Rno)
- grin2aa (glutamate ionotropic receptor NMDA type subunit 2A a): marker via orthology, IEA based on Grin2a (Rno)
- zgc:153993 (zgc:153993): marker via orthology, IEA based on Bax (Rno)

Disease: post-traumatic stress disorder
An anxiety disorder which results from a traumatic experience that results in psychological trauma.
Identifier: DOID:2055
Synonyms: acute post traumatic stress disorder; chronic post traumatic stress disorder; delayed onset post traumatic stress disorder; post-traumatic neuroses; posttraumatic neuroses; posttraumatic stress disorder
Parent terms: is a anxiety disorder; is a acute stress disorder
